Vocal Cord Paralysis
Homo sapiens, Enrichr library GeDiPNet 2023

Set type: genes associated with a disease
Resource: http://gedipnet.bicnirrh.res.in/

Genes (32):
SYNE2, DCTN1, TMEM43, SLC5A7, SETBP1, RET, FHL1, MFN2, FH, KIF1B, TRIM2, MDH2, MAX, ATXN3, SDHA, VHL, DKK1, JAG1, TRPV4, EMD, MYCN, TMEM127, LMNA, SDHB, DLST,
SYNE1, SDHC, SLC52A3, SDHAF2, SDHD, SLC25A11, PMP22
